microRNA set: spindle localization
Species: Homo sapiens
Database: miEAA, miRPathDB GO Biological process mature

microRNAs (6):
- hsa-miR-100-5p
- hsa-miR-215-5p
- hsa-miR-1296-5p
- hsa-miR-324-3p
- hsa-miR-223-3p
- hsa-miR-149-5p
